Relations of Homo sapiens RRAS2 in MSigDB transcription factor motif sets, through Pathway Commons

RRAS2 has its expression controlled by TAL1; TCF4.